Organism: Danio rerio
Source: Alliance of Genome Resources curated wild-type expression
Aspect: zebrafish anatomy

Genes expressed here (34):
- nppa (natriuretic peptide A): (Adult, RNA in situ) PMID:23077655
- lims1 (LIM zinc finger domain containing 1): (Adult, immunohistochemistry) PMID:21670146; (Larval:Protruding-mouth, immunohistochemistry) PMID:21670146
- ilk (integrin linked kinase): (Adult, immunohistochemistry) PMID:21670146; (Hatching:Long-pec, RNA in situ) PMID:19800866; 1 more
- mef2ca (myocyte enhancer factor 2ca): (Larval:Protruding-mouth, RNA in situ) PMID:33020460; (Hatching:Long-pec, RNA in situ) PMID:33020460
- srfa (serum response factor a): (Adult, immunohistochemistry) PMID:18415940
- nr2f1a (nuclear receptor subfamily 2, group F, member 1a): (Pharyngula:Prim-5, immunohistochemistry) PMID:29157563; (Hatching:Long-pec, immunohistochemistry) PMID:29157563
- tbx5b (T-box transcription factor 5b): (Larval:Protruding-mouth, RNA in situ) PMID:33020460; (Hatching:Long-pec, RNA in situ) PMID:33020460
- myh6: (Segmentation:20-25 somites, RNA in situ) PMID:23707897; (Segmentation:20-25 somites, RNA in situ) PMID:26770887; 1 more
- mir101a (microRNA 101a): (Adult, RNA in situ) PMID:26628091
- lrrc10 (leucine rich repeat containing 10): (Hatching:Long-pec, RNA in situ) PMID:17601532
- gata4 (GATA binding protein 4): (Hatching:Long-pec, RNA in situ) PMID:33020460; (Larval:Protruding-mouth, RNA in situ) PMID:33020460
- dusp6 (dual specificity phosphatase 6): (Adult, RNA in situ) PMID:29444893
- nexn (nexilin (F actin binding protein)): (Larval:Protruding-mouth, immunohistochemistry) PMID:19881492
- nkx2.4b (NK2 homeobox 4b): (Hatching:Long-pec, RNA in situ) PMID:23851054
- desma (desmin a): (Hatching:Long-pec, RNA in situ) PMID:19800866
- cdh2 (cadherin 2, type 1, N-cadherin (neuronal)): (Pharyngula:Prim-15, immunohistochemistry) PMID:30801852; (Hatching:Long-pec, immunohistochemistry) PMID:30801852; 4 more
- hand2 (heart and neural crest derivatives expressed 2): (Segmentation:5-9 somites, RNA in situ) PMID:23990796
- myl7 (myosin, light chain 7, regulatory): (Hatching:Long-pec, RNA in situ) PMID:23851054; (Hatching:Long-pec, RNA in situ) PMID:28880281; 57 more
- alcama (activated leukocyte cell adhesion molecule a): (Pharyngula:Prim-15, immunohistochemistry) PMID:30801852; (Pharyngula:Prim-25, immunohistochemistry) PMID:30801852; 4 more
- unc45b (unc-45 myosin chaperone B): (Hatching:Long-pec, RNA in situ) PMID:21852424
- fgf8a (fibroblast growth factor 8a): (Segmentation:5-9 somites, RNA in situ) PMID:23707897
- nkx2-5 (NK2 homeobox 5): (Segmentation:14-19 somites, RNA in situ) PMID:23707897; (Segmentation:10-13 somites, RNA in situ) PMID:27940156; 4 more
- fbxo32 (F-box protein 32): (Larval:Protruding-mouth, immunohistochemistry) PMID:26840306
- hsp90aa1.1 (heat shock protein 90 alpha family class A member 1, tandem duplicate 1): (Pharyngula:Prim-5, RNA in situ) PMID:18182494; (Hatching:Long-pec, RNA in situ) PMID:21852424
- lmna (lamin A): (Hatching:Long-pec, immunohistochemistry) PMID:19800866
- cpt1b (carnitine palmitoyltransferase 1B (muscle)): (Adult, RNA in situ) PMID:39590187
- myh7 (myosin heavy chain 7): (Segmentation:26+ somites, RNA in situ) PMID:26770887; (Segmentation:20-25 somites, RNA in situ) PMID:28230770; 3 more
- dpt (dermatopontin): (Adult, RNA in situ) PMID:23266816
- smyd1b (SET and MYND domain containing 1b): (Hatching:Long-pec, RNA in situ) PMID:21852424
- yap1 (Yes1 associated transcriptional regulator): (Adult, western) PMID:35114812
- xirp1 (xin actin binding repeat containing 1): (Larval:Day 5, immunohistochemistry) PMID:22355335; (Hatching:Long-pec, immunohistochemistry) PMID:22355335; 2 more
- itga3b (integrin subunit alpha 3b): (Larval:Protruding-mouth, immunohistochemistry) PMID:35121232
- tnnt2a (troponin T type 2a (cardiac)): (Hatching:Long-pec, RNA in situ) PMID:35986301
- stx4 (syntaxin 4): (Larval:Protruding-mouth, immunohistochemistry) PMID:35599850

Structure: cardiac muscle cell
Identifier: ZFA:0009316
Synonyms: cardiac muscle cells; cardiac myocyte; cardiomyocyte
Parent terms: is a striated muscle cell; part of myocardium; part of cardiac muscle
